ZNF587B (zinc finger protein 587B)
Homo sapiens, ChEA3 tissue library, all tissues

Content: genes co-expressed with the factor in samples of this tissue

Co-expressed genes (300):
RECQL PCNPP5 NR6A1 CRIPTO BFAR L1TD1 CTD-2311A18.1 TAP2 ZFP42 RPL6P29 TERF1 ZNF121 USP44 NPM1 WDCP POLR3G LSM12 G3BP1 EIF4E SINHCAF SKIL HELLS TSNAX ZNF394 SET
RP11-240B13.2 CCNJL UBE2G1 CRIPTO3 RP11-165H4.2 UGP2 RPL7AP34 ZNF814 DNMT3A AASS NAA15 ZNF732 IDH1 DISC1 VSIG10 NANOG BCAT1 PAN3 XRCC5 GOLGA8S DCAF13 MSH2 LDHB ABHD12B PHC1
DCP2 BAG4 ANP32E ZNF649 NASP TRIM71 ITGB7 PRRC2C EIF2S3 TLK1 MRPL42 DNMT3B CNMD TAF4 DPPA4 PAFAH1B2 PRDX3 SLC39A10 CCDC138 PPAT PAICS HSP90AB4P VRTN PARPBP MAK16
CXADR RPL23AP37 RIF1 WDR12 CDC123 PRPF40A TMEM41B UTP20 SLC16A1 ACBD7 JMJD1C NUP43 NUP155 MDN1 DDX18 PSMG2 APELA TMTC3 AK4 EFTUD2 RRP15 HSPD1 GINS1 TOR1AIP2 NLGN4X
INPP5D PRDM14 TBX4 JADE1 TRIM59 HSP90AB1 PSMA3 SRSF3 CAPZA1 ANKRD18CP THRAP3 PTBP2 ZNF286A HLA-DPB2 HEATR1 DNAJA2 ZNF207 OSBPL10 TMEM33 LARS1 ESCO1 INO80D PAK1IP1 GTF2A2 PSMB5
ABCE1 WDR43 SUGT1 PPP1R12A PSMB8 SLC7A3 SKA3 JARID2 ZNG1C PPHLN1 B3GNT7 PPP6R3 QTRT2 SRSF10 ENAH PSAT1 BRCA2 SNRPN ZIC2 SLFN12L THUMPD1 RANBP2 LIN28A LAIR2 NUP50
H2AZ1 SUMO1 GLB1L3 ZBTB44 EEF1E1 CCDC28B BLM ZNF770 SETD2 C6orf62 ADSL ZNF850 NAE1 CD24 NUDT15 C18orf54 NUP35 PIGK C13orf42 ZNF195 ATP1A4 BEND3 GSTCD NANOGP8 LRAT
MTND1P19 DCUN1D1 GTF2E1 MAD2L1 MMS22L SEPHS1 CNOT9 ANKRD10 TIMCC HHLA1 ABRACL KIF20B WDHD1 AQR PPP2R1B NUP160 VRK1 SALL4 PSMD11 SMAD2 SENP5 GTF2H2C AGO1 CLN8 VASH2
TTF2 CCNC RARS1 GTF2H2C_2 ZNF552 MIER1 ERCC6L GFOD2 OCLN SSB MAPK1IP1L CARMIL1 MPV17L IARS1 FANCD2 HAUS6 HSPA8 NUP54 EMD GJC1 EPHA1 XRCC2 RPS23P6 FLVCR1 PDCD10
CENPK CDC6 FUBP1 HYCC1 ASB3 DNTTIP2 AMD1 ZNF134 PDHB SMG1 ARF6 ARID1B PARD6B CHEK1 TSR1 ESRP1 SKA1 DHX33 MORF4L1 MGA TDP1 LCLAT1 RAP2C ZNF788P TMX1
MDM4 NUP107 RAN ELK4 LIN28B QSER1 TPH2 VMA21 BARD1 CHEK2 PPP1CB ATAD5 SUPT16H WNK3 KPNA2 ILF2 ACAT2 MTPAP PGM3 CENPE CDK7 HELB NOP58 HMGB3 CBX5
SDHD SLC25A5 AC022182.2 TBL1XR1 SC22CB-1E7.1 PSIP1 RPL23AP74 RP11-277E18.2 WDR36 DNAJC16 ZNF525 HMGB1 CPSF3 ZNF589 ZNF644 RP11-478C6.5 AC092881.1 RBM28 ZSCAN10 ZWILCH EIF4EP2 G2E3 RBM25 PAWR ZNF587
